# Taf2 (TATA-box binding protein associated factor 2) (part 2 of 3)

Organism: Mus musculus
Source: TFLink, small- and large-scale evidence

Targets, continued:
Nabp1, Nme1, Gtf2h3, Syt11, Ddx24, Ddx19b, Acox1, Ywhaq, Gnpat, Slc25a24, Srebf2, Sgk3, Per3, Zfp787, Galnt1, Bmp8a, Dennd4a, H2-Q6, Mocs1, Zfp839, Glrx5, Nae1, Arfgap2, Slc35e3, Nr2f6,
Zfp113, Bud31, Evi2a, Zdhhc24, Sprtn, Uggt1, Gpi1, Slc38a2, Prcc, Efcab9, Rpl39, Gopc, Hcls1, Uprt, Gfpt2, Ccdc17, Xpo1, C2cd3, Urb2, Prmt3, Eps15l1, Ascc1, Adhfe1, Skp1, Zscan25,
Nol12, Carhsp1, Neil1, Rps6ka6, Cd24a, Med22, Acot1, 4930503L19Rik, Ciapin1, Thap11, Wdr55, Fbxw8, Fndc3b, Kat6a, Pabpn1, Dzip3, Ark2n, Rpl23, Mrpl17, Pcp4l1, Mpv17l, Uqcc4, Hipk1, Gatm, Mrpl11,
Abhd12, Tzmp1, Tpt1, Zfp91, Tmem25, Ccnyl1, Taf6l, Mrpl53, Syce1, Bag4, Ldhb, Rhobtb2, Mrps7, Cops8, Cdc42ep4, Tdh, Ubap1, Pilra, Nfya, Micu2, Mrps18a, Snapin, Atn1, Hoxd13, Sigmar1,
Pprc1, Washc1, Gm10941, Rplp1, Hnrnpab, Hmgcl, Unc119, Nfam1, Ptpn23, Ccnq, Cebpg, Eif3g, Hmg20a, Antkmt, Bzw2, Tex9, Mroh1, Lsm12, Lect2, Rpl11, Osbpl3, Lrpap1, Epb41, Ptdss2, Fxr1,
Cald1, Ankle2, Mgme1, Psap, Crtac1, Golga1, Chst12, Zfp493, Nop9, Arhgap18, Pum2, Rab30, Slc25a3, Med9, Tsacc, Cdc37l1, Rpl36, Zfhx3, Prr19, Smndc1, Trappc2b, Spart, Utp14a, Sack1d, Arel1,
Pole4, Pcca, Gm49342, Pml, Eif4h, Erich1, Mmadhc, Dnaaf1, Cenph, Rlim, Ip6k2, Slc45a4, Bod1l, H2-Ob, Ahcyl2, Pramel12, Stt3a, Zfp961, Echs1, Wasl, Tmod3, Tmem50a, Mien1, Mrpl42, Psmb2,
Appbp2, Garin5a, Mrgpra9, Hsp90ab1, Rab2b, Szt2, Nme7, Necap1, Chst10, Ascl4, Abcc10, Sdhd, Lemd3, Gnb1l, Gm3667, Igf2r, Lpin2, Oma1, Traf3, Ndufab1, Pik3r1, Asf1a, Ier5, Mpdz, Baz1b,
Rin2, Bloc1s3, Nipa2, Rassf5, Cyb561, Zc3h12c, Gmfb, Kdm5d, Vwa8, Atg7, Stom, Msh6, Rpl38, Rpl7l1, Acot7, Myo19, St8sia4, Cilk1, Creg1, Surf4, Tuba1c, Eif4g2, Arhgef10l, Hnrnpd, B4galt1,
Zfp36, Sap30, Ino80, Ttc13, Qng1, Gabpa, Lyz2, Oat, Ttyh3, Alkbh1, Psmd12, Rnf8, Srpra, Arih1, Tmem132a, Foxd2, Blcap, Snx5, Pnisr, Stpg2, Smim7, Pet100, Eml6, Mpst, Tmed5,
Fastkd2, Prkar2b, Pigs, Mob1a, Hadha, Rab4a, Ttc28, Tmem234, Primpol, Miip, Sh3d19, Rnf170, Atox1, Nubpl, Thumpd2, Cd81, Bscl2, Pole2, Fam120a, Usp29, Scrn3, Rapgef6, Sec61g, Psmd1, Napb,
Ap2a1, Ap1b1, Bmal1, Foxred2, Cdc123, Gpr19, Smc1a, Dffb, Lamtor4, B4galt6, B3galt6, Gtf2ird2, Gfm1, Rrm2b, Cenps, Usp37, Atg12, Imp4, Bok, Nek3, Spi1, Atp5f1a, Ube2v1, Idh3a, Rhob,
Actr3, Tarm1, Nrtn, Cuedc1, Pdf, Ipp, Hikeshi, Psmd11, Herc3, Rpl4, B4galt4, Fuz, Hnrnpdl, Vti1b, Hps4, Ccnl2, Trp53rkb, P4hb, Trim24, Heatr5a, Mtr, Rheb, Nkrf, Ndel1, Zfp995,
Rnf26, Trp53rka, Gstm4, Pfkfb1, Rpl35a, Ogt, Vps37a, Thap1, Uba52, Slc35f6, Nhp2, Raly, Zfp712, Scarb2, Rragc, Srgap2, Trmt10c, Neurl3, Fmnl1, Ccdc157, Dgcr8, Hsf2, Morc3, Vps13d, Abhd10,
Ccdc6, Zfp558, Atp8b2, Rpl6, Cenpt, Myo6, Brd4, Nectin1, Nbas, Gen1, Jph1, Pcsk4, Zfp938, Eftud2, Cfap54, Abr, Cripto, Eps15, Cbx4, Ankrd26, Zfp846, Dph3, Tmem126b, Cep55, Saxo6,
Fam216a, Ift25, Rfc3, Agtpbp1, Amacr, Ing5, Itgal, Nap1l1, Rrp15, Tmem41b, Rbm8a, Zfp185, Man2a1, Nsun5, Egln2, Tnfaip2, Nol10, Gm29394, Rpl37, Prdx4, Atf5, Cbfa2t3, Uimc1, Akr7a5, Slc26a6,
Slc25a36, Hnrnpu, Dhcr24, Hibch, Myb, Ccnb2, Lrrc46, H3c2, Prdx2, Sec61a2, Rpl32, Rnps1, Chst11, Klhl6, Gm5447, Ivd, Stag1, Bid, Rpn2, Zfp58, Trim25, Galk1, Ing1, Selenok, Stk11ip,
Tor1aip2, Haus6, Nipsnap3b, Cdr2, Ankrd46, Stoml1, Fbxw2, Tubgcp5, A930033H14Rik, Nfxl1, Fabp5, H2bc4, Nt5e, Ddhd1, Actr10, Rab11a, Tpbg, Dmc1, Stau1, Rbmx2, Pot1b, Rabepk, Tprn, Ccni, Gabpb1,
Ginm1, Cdca7l, Rbm15, Irf8, Baz1a, Rpa1, Tfam, Perp, Sfr1, Ddhd2, Nagpa, Impa2, Dhrs9, Snx27, Ppp2r5e, Coq2, Atg16l2, Limd1, Mef2d, Rmdn3, Bcl10, Psmd5, Arfgef1, Msl3, Stox1,
Ttpal, Suz12, Alg2, St8sia6, Zdhhc5, Il16, Zfp451, Dnajc15, Plp2, Spink10, Hspa14, Ckap2, Clk2, Epop, Gins2, Kat2a, Immp2l, Tpd52, Prdm9, Csf1, BC024978, Eif3d, Tubg1, Vsir, Bbs12,
Atp5f1b, Mgat4a, Cct6b, Opa3, Rpp21, Cdk1, Ehmt1, Ubl4a, Crcp, Elac1, Myl4, Fbxo11, Fadd, Pdha1, Nrg4, Hps1, Coxfa4, Slc35g1, Gpbp1, Apeh, Uqcc6, Piga, Sfi1, Pdia3, Fastk,
Bmp2k, Bcl2l11, Polr2a, Irf2bp1, Sos2, Mylk, Alg1, Lekr1, Tnip1, Rhbdd3, Tubgcp4, Zc3h8, Nudt5, Zcwpw1, Dot1l, Zdhhc15, AU041133, Rusc2, Trit1, Brinp2, Themis2, Appl1, Dyrk2, Mamdc4, Gatad2b,
Ppm1b, Ubl7, Arhgap22, Lrrc28, Rpl14, Rac1, H1f1, Pggt1b, Synj2bp, Mkrn3, Uqcrq, Tnip2, Fosl2, Timm8a1, Ppargc1b, Dnali1, Fam133b, Ago2, Pa2g4, Mindy3, Cinp, Zc3hav1, Cd34, Atg4c, Tsr2,
Cdk6, Rps24, Spdl1, Nacc1, Ubxn6, Atf7ip, Col15a1, Fam110b, Gpx1, Snta1, Ubr7, Got1, Flrt3, Otub1, Med25, Stfa3, Ubqln2, Smg1, Pfn1, Oga, Ctu2, Ids, Idh3b, Gps1, Etfrf1,
Epc2, Mapk1, Cavin1, A930003A15Rik, Spin4, Mrrf, Tbrg4, Zbtb24, Rars2, Tbk1, Ppp1r12b, Hspg2, Gpr146, Senp1, Taf11, Rtkn2, Tln1, Prim2, Hjurp, Tomm6, Slc25a46, Dyrk3, Zfp142, Aurkaip1, Poldip3,
Adgrl1, Atp11a, Ap5m1, Emc2, Gnl3l, Sanbr, Pik3r3, Isoc2a, Arv1, Rrm2, Zfp763, Cnnm4, Alg11, Cobl, Zfp365, Hnrnph2, Klrk1, Mettl2, Cep70, Atp6v1e1, Trrap, Hnrnpm, Ints9, Smad4, Mms22l,
Klhl10, Cyb5r1, Mphosph10, Thop1, Dnajc8, Aqp9, Pdcl3, Cep41, Myef2, Spry4, Arhgap9, Diaph1, Bag3, Lpcat3, Rapgef2, Mlf2, H2ac12, Polr3b, Igtp, Dennd6a, Lrrc58, Fbxl3, Dnajb6, Snrpg, Pcyt1a,
Snrnp48, Pskh1, Tbc1d25, Srp68, Mast3, Tpi1, S100a11, Mepce, Zeb1, Pgpep1, Elf2, Srebf1, Gas2l3, Cyth2, Abhd5, Zfp455, Zfp462, Snapc1, Man2c1, Zranb2, Ltv1, Nova1, Adam9, Ighj2, Pip5k1c,
Id2, Csf2rb2, U2af1l4, Npm1, Eif1ad, Celf2, Crat, Isy1, Cd2bp2, Zzz3, Noxo1, Rnf187, Tfcp2l1, Ttll11, Krr1, Stard6, Hcfc1r1, Socs5, Zswim6, Dtwd2, Trim30d, Actg1, Arhgap10, Brd2, Septin6,
Larp7, Tifa, Nit1, Tmem60, Ssmem1, Zfp395, Dab2ip, Psmc3, Coq10b, Prcp, Whr1, Spop, Psmc1, Wac, Abcd4, Mplkip, Cldn34c1, Taf6, Myrip, Rpl36a, Zfp689, Cdc42ep3, Invs, Zbtb17, Pnpla8,
Gtf2i, Qtgal, Grpel1, Clstn1, Usp4, Jtb, Tchp, Cnot6, Adat1, Trim68, Ppp3ca, Pecam1, Acy1, Lrrc56, Txnl4b, Cln3, St3gal4, Srsf6, Afg3l1, Cldn3, Slc1a5, Rab9, Dhx38, Prkd2, Ppdpf,
Mettl5, Gtf3c5, R3hdm4, Ufl1, Ppm1a, Nucks1, Pacsin2, Gbf1, Cmpk2, Xrcc4, Anp32e, Eif2s3x, G3bp2, Stard4, Arcn1, Trp53i13, Btla, Galntl5, Dicer1, Tpr, Rngtt, Brip1, Arhgap19, Rdh13, Was,
Tmem214, Parp6, Aspa, Mfap3, Tmbim4, Kremen1, H1f4, Rpl18, Katna1, Nr2c2, Kiss1r, Fam178b, Ubtd2, Zscan10, Kif13b, Snap47, Bloc1s5, Kdm3a, Dhx8, Lnpk, Myc, Usp13, Gatb, Adprm, Gm9949,
Slco2b1, Slc61a1, Arhgap42, Tmem168, Gmppa, Tut7, Sdhb, Smim14, Zbtb9, Atp6v1a, Thnsl1, Cox20, Anapc2, Cacul1, Pop5, Pigu, Tapt1, Hs3st3b1, Zfp788, H2ac13, Pnn, Hmgcs1, Trappc1, Adgrg3, Sc5d,
Usp21, Clcn7, Suclg2, Mettl17, Ric8a, Ovca2, Slc25a32, Efl1, Prkra, Cherp, Swap70, Il6st, Creld1, 6430550D23Rik, Slc28a2, Dhx37, Acaca, E2f8, Ak3, Kcna3, Cep72, Epg5, Rasgrp2, Rps25, Thrap3,
Npc2, Apex2, Aip, Ripor1, Srsf10, Prkx, Phf3, Csde1, Optn, Exosc2, Tut1, Actr1b, Lratd2, Rpl19, Rexo4, Wiz, Txnip, Mdh1b, Utp20, Gatc, Peak1, Tbc1d22a, Uxs1, Tab1, Fem1a,
Gabarapl1, Pdzd11, Slfn3, Gdf9, Atp5mf, Nolc1, Orc5, Hnrnpf, Atp5pf, Spaca6, Trim34a, Qtman, Zcchc17, Tmed9, Orc6, Adnp, Slc35d1, Slc44a1, Wdr59, Xtbd1, Ino80c, Nup155, Cbx7, Ssna1, Ift80,
Usp3, Zfp65, Kpnb1, Lrrc15, Phyhipl, Tmem243, Ccdc138, Msantd2, Yju2, Rffl, Hacd3, Nudt3, Incenp, Wbp1, Tmem101, Usp36, Sntg2, Tmem80, Erap1, Ubap2, Arfgef2, P3h1, Ube2h, Rasa3, Zfp51,
Ubl5, Lin52, Psmd3, Lamtor3, Saal1, Vma21, Fancc, Setbp1, Lmo7, Washc4, 4930558K02Rik, Tab3, Ppid, Got2, Sfswap, Ino80e, Rnaseh2a, Acp2, Tnks2, Anxa5, Zkscan17, Zmiz1, Zfp60, Wdr18, Narf,
Dipk1a, Mtch2, Prpsap1, Rpl27a, Soat2, Tedc2, Timm9, Kctd2, Myo9a, Zfp655, Hsdl1, Tprkb, Snx15, Ankfy1, Gtf2h5, Cdh2, Ikbip, Supt20, Atf1, Pag1, Mtfr1l, Rnf121, Hmgb1, Smim3, Rps8,
Hspa4, Usp32, Ebna1bp2, Prdm15, Chd1, Zkscan2, Gnaq, Dnpep, Bclaf1, Rab8b, Dazap1, Rnf20, Fam174a, Taok3, Anapc5, Penk, Sucla2, Chtf8, Ift56, Slc25a11, Dnajc9, Ifi47, Tango2, Rpl8, Igfbp2,
Lsg1, Prkcb, Plcb4, Zdhhc6, Eif5b, Kcnmb4, Pde4d, Acad9, Lap3, Asb7, Asrgl1, Sde2, Eepd1, Fbxo31, Ppt1, Trav16d-dv11, Meis2, Nefl, Mapk14, Arf2, Ddi2, Txn1, Rpl5, Dennd6b, Mccc1,
Pgm2, Ier5l, Wbp11, Bcdin3d, Csnk1g3, Mrpl47, Nifk, Cep126, B2m, Brd3, Rabggtb, Cdc42se2, Uba3, Thap4, Laptm5, Mrpl20, Wnt9b, Ipo8, Lamtor5, Zdhhc21, Synrg, Plekha2, Arid3b, Apobec3, Ivns1abp,
Nsl1, Nudt19, Snx18, Prrc2a, Usp9x, Gls2, Max, Srcap, Kiaa0100, Kctd1, Rfxap, Tmem69, Als2, Epn1, Tmem97, Shfl, Ift38, Alox5ap, Adrm1, Esyt2, Cyp46a1, Glyr1, Ppfia1, Nckipsd, Mrm3,
Cpa3, Smarcc1, Ensa, Fam234b, Six1, Ofd1, Acd, Ccz1, Iqcg, Tmem154, Socs2, Fnip1, Helq, Desi1, Acsf3, Sbno1, Hcfc1, Sarnp, Coil, Lins1, Heatr6, Myo1b, Tra2a, Cnot2, Lrba,
Nostrin, Arrdc1, Abi1, Mydgf, 9430069I07Rik, Tspan13, Pnldc1, Kpna6, Mier2, Hmgb3, Orai3, Prtn3, Gtf2e1, Rac2, Ciao3, Eif2b5, Rnf115, Bckdha, Supt6, Trmt11, Pwwp3b, Gpbp1l1, Ptp4a3, Sdc4, Psd3,
Pgd, Adcy1, Pi16, Pycr2, Epha4, Pwp2, Pgls, Lsm7, Cabyr, Sgsh, Mpc2, Ski, Pebp1, Tyw5, Wdr7, Mtmr3, Jade1, Ermp1, Mrpl30, Gypc, Exosc3, Hspbap1, Gns, Iars1, Inpp5e,
Pmm2, Tomm34, Smpd4, Hepacam2, Pus1, Zfp956, Dus3l, Ganc, Ncbp2as2, Rwdd1, Hk3, Rnf169, Cfl1, Nrdc, Col11a2, Sfxn5, Ahsa1, Nudt9, Ube4b, Akr1b1, Eef1e1, Fbxo22, Mtm1, Gm11042, Virma,
Dtx2, Pknox1, Dctn3, Rpsa, Osgin2, Lman1, Snx20, Rbm7, Maea, Fbxo3, Xiap, Ube2w, Ctso, Ttl, Ppia, Socs1, Eef1a1, Btbd2, Pdxdc1, Nfkbil1, Utp4, Tspan14, Asxl3, Atf2, Erp27,
Zfp41, Mxi1, Gdi1, Pdlim2, Gsta4, Ska2, Naa50, Lrrc14, Parp3, Map3k12, Kdm5c, Sin3a, Tanc2, Clec4a2, Gls, Gins3, Ube2v2, Tfdp1, Itpr1, Poc1a, Klhl28, Gm28041, Cnot7, Cyren, Kpna4,
Fubp3, Pih1d2, Slc16a14, Gstt2, Snx17, Commd1, Rprd1b, Ifnar2, Per1, Mcm7, F8, Kif18b, Ubfd1, Dnase2a, Lamtor1, Wdr6, Zbtb6, Tm2d3, Ube2d3, Cstdc4, Tysnd1, Sdad1, Rab7b, Atxn2, Zfp867,
Gpx4, Asb3, Chmp1a, Rfx3, Mrpl10, Tomm70a, Zfp800, Grk4, Qdpr, Zfp236, Kdm2b, Prkab1, 4933408J17Rik, Itgb1bp1, Ebp, Dnai1, Srek1ip1, C2, Smarca4, Asxl1, Trav16, Yod1, Brd1, Stk25, Exoc6,
Commd2, Selenbp1, Casp8ap2, Ube2l3, Gm20422, Dpm2, Mynn, Cyba, Adnp2, Yipf3, Tpst2, Rbm12b2, Crtc1, Mfsd2b, Dtnb, Nrf1, Lig3, Rbx1, Kif17, Helz, Ppp1r21, Ddx6, Dhrs1, Ssbp1, Cyb5rl,
Mettl15, Setd5, Polm, Smim13, Zdhhc3, Hbp1, Ahsa2, Chtf18, Rbck1, Ube2f, Dgcr6, Tti2, Ubqln1, Sec22a, Rbm3, Rnh1, Grhl1, Ppil3, Nr6a1, Lrg1, Ptpra, Cpsf3, Ptges3l, C2cd2, Plek,
Abtb3, Ppp1r15b, Shc1, Pkib, Elf4, Jup, Spcs2, Trim3, Rcc1, Slc16a10, Atp5mj, Uqcrb, Usp24, Tlcd3a, Cables2, Mtmr1, Rab21, Nmt2, Yjefn3, Wdr13, Znrf1, Grina, Tmem186, Birc3, Atat1,
Aldh9a1, Dop1b, Mrps10, Cep295, Samsn1, Ppwd1, Tigd5, U2af1, Wasf1, Emb, Tbce, U2surp, Gucd1, Pank2, Pdcd2, Nccrp1, Rack1, Prr12, Gpr180, Ska1, Fgfr1op2, Gm1110, Pgap3, Mtmr12, Mbd2,
Wdr37, Slc7a5, Pigv, Rpusd2, Myo1f, Mcm10, Stoml2, Rps6ka3, Rpl37a, Csk, Ptprg, Cdc40, Dynll1, Mrps25, Fbxw7, Tmpo, Pstpip1, Sesn3, Mapk7, Uxt, Mdfic, Mipol1, Zfp664, Ugt1a6b, Csf2rb,
Rtf2, Snrnp27, Zc3h15, Abraxas1, Zfand2b, Ncbp3, Gtf3c2, Znfx1, Rai14, Cenpi, Nmt1, Usp38, Trp53bp2, Aldh6a1, Usp34, Rundc1, Sel1l3, Atp6v1h, Dlg1, Utp14b, Zfp764l1, Armc6, Nt5m, Hipk3, Tspan4,
Adk, Bfar, Pnpt1, Tal1, Nipbl, Idh2, Vdac2, Dhx35, Taok1, Rnf157, Sdha, Cnr1, Gas2l1, Mllt1, Sumo1, Rcbtb1, Chchd1, Mael, Cept1, Unc5c, Inpp1, Sirpd, Tcf4, Etv5, Vcl,
Amfr, Tfrc, Rbbp4, Carnmt1, Klf2, 1700102P08Rik, Clta, Ergic3, Sesn2, Trappc10, Slco4a1, Akna, Arhgef7, Akap13, Gstt3, Ddit4, Ccnt1, Anapc16, Abcd1, Wipi1, Ksr2, Cacng2, Btf3l4, Elmo1, Ech1,
Ngly1, Dnaja3, Serinc3, Dusp2, Nat9, Lasp1, Gtf2f2, Prorsd1, Aff1, Pmaip1, Plagl2, Bod1, Lss, Eif4a1, Ola1, Zmym6, Gorasp2, Slc16a1, Rhbdd1, Ppm1g, Med1, Thg1l, Mbd3, Rabl6, Crlf3,
Ndufa7, Mrps24, Usp2, Zfp994, Emd, Hint3, Dock4, St6galnac6, Bglap3, Zkscan14, Uqcrh, Tnfsf13b, Spsb3, Cdk14, Ankrd40, Srd5a1, Armc7, Zranb1, Pla2g6, Zfp598, Sp3, Matcap1, Riok3, Nfil3, Clec16a,
Larp4b, Pym1, Tmem128, Psmd7, Ecpas, Tmeff2, Slc9a1, Ppp3r1, Scyl1, Sphk2, Barx1, Elof1, Pdxp, Csnk2a2, Tkt, Tdrkh, Kansl2, Pex19, Wdr48, Capza2, Pfkfb4, Prkdc, Paics, Tst, Eri2,
Chchd2, Sp4, Cdk10, Rpl10a, Nr4a2, Fam227b, Tbl2, Tax1bp3, Rpusd1, Dut, Morn5, Bclaf3, Mttp, Ccdc122, Ezh2, Hnrnpa2b1, Cd63, Zfp105, Ikbkg, Nop56, Snai2, Daam1, Srp19, Tmem259, Tyrobp,
Rfc2, Naip2, Cspp1, Spag9, Nufip1, Sugp2, Zfp768, Ranbp2, Prn, Gli2, Rrbp1, Dynlt2b, Dmrt3, Tnfaip8l2, Casp2, Ppp1r3e, Isca2, Rpl12, Trappc8, Utp23, Ppm1k, Ewsr1, Plg, Tspyl2, Ep400,
Nol8, Thoc2, Tcam1, Mrpl55, Ttc21b, Upf3a, Wfs1, D330020A13Rik, Snx1, Usf2, Tuba3a, Pfdn5, Hp1bp3, Gtf2h2, Fam8a1, Mospd2, Ostc, Abhd16a, Stx1a, Atp5po, Ak2, Aimp1, Fbxo34, Cwf19l2, Dele1,
Clvs2, Gm3411, Svbp, Serpinb1a, Aar2, Tbc1d10b, Pfkfb3, Ankrd9, Tbccd1, Hapln2, Asah1, Rcl1, Aatf, Gfod1, Adam17, Mtus1, Kat7, Rap2c, Acsl4, Tpst1, Pogz, Rraga, Nlrp1a, Bcs1l, Ppp2r2d,
Ugp2, Ppp1r9a, Nufip2, Irf2bp2, Uck2, Mrpl16, Lats2, Gnl3, Tk2, Cnpy4, Ncapd2, Gbp9, Arhgap26, Rccd1, Peds1, Dguok, Pfkl, Psmb1, Noct, 2700049A03Rik, Rab18, Psma4, Acaa2, Sertad1, Ccdc69,
Xrn1, Dgkd, Fbxo48, Ptpre, Bbx, Nop16, Cep192, Snx11, Sqstm1, Brd7, Phactr2, Usp33, Clasp1, Gtf2b, Nfe2l1, Pbx4, Xrcc2, Dbt, Lysmd3, Tifab, Nedd4, Unc13d, Ilf2, Elp3, Klra2,
Lrif1, Pip5k1b, Tmem43, Uvrag, Rnf24, Arid5a, H1f10, Bccip, Mcu, Pdpk1, Pbld2, Pcbp3, Tmem242, Gadd45b, Myl6b, Nqo2, Lsm8, Htatsf1, Sec22c, Cep57, Snx3, Mtx2, Kif18a, Jpt2, Spdye4b,
Hpf1, Rpl21, Cd93, Slc10a7, Noazfp, Crbn, Dscc1, Pdcd6ip, Slx9, Uqcr10, 1110004F10Rik, Smim10l2a, Orai1, Yars1, Rrp9, Nr2c1, Mier3, Endov, Ipo9, Rxylt1, Kdm4b, Dnlz, Alg9, Efnb2, Srsf7,
Gbp7, Acp6, Dnai4, Prpf3, Alyref, Sppl2a, Akr1c13, Rnft1, Rbsn, Tspan15, Cdkn2a, Parp2, Naxd, Tyms, Sec62, Clk4, Dnajc6, Exo1, Steap3, Rbpms2, 2310009B15Rik, Plppr3, Spns1, Zfp457, Hibadh,
Dusp4, Dnttip1, Ubox5, Apc, Sh3bp4, Ankrd42, Paip1, Prr11, Dnaaf5, Reps1, Slc15a4, Chek2, Sec61b, Ufsp1, Akap7, 2010109A12Rik, Rbl1, Cask, Tmem248, Arhgap17, Tfcp2, Emc10, Kmt5c, Zmym1, Tcaim,
Hdac9, Prr14, Aftph, Hook2, Rpl15, Yipf5, Mcee, Trbv1, Gng10, Slk, Iqck, Cmss1, Cops4, Mtnap1, Rpl24, Chuk, Fam204a, Bltp1, Kcnma1, Actn4, Sall4, Rbm5, Abcf3, Tec, Wdr44,
Kri1, Mrps30, Ccnc, Mtmr4, Klhl9, Dek, Caprin2, Ncoa2, Zmat2, Sgtb, Cyp4f16, Lsm3, Rin3, Ice1, Gucy1a2, Rbm17, Paqr7, Nap1l4, Kansl1l, H2az2, 8030474K03Rik, Ska3, Ggta1, Fbxo27, Parp9,
Ints8, Rnf139, Gars1, Mrto4, Zfp260, Hexim1, Dnajc5, Tmem135, Rab8a, Klf10, Topors, Gnptab, Dhdh, Glce, Zfp866, Hddc2, Cntln, Ythdf2, Vegfa, Pacs2, Rptor, Zbtb7b, Slc35a4, Ppp6r3, Oxa1l,
Atp5if1, Prox1, Thsd4, Psmg4, Myo7a, Arl3, Kbtbd6, Pcdh7, Map3k9, Rabep1, Pip4p2, Vezf1, Kmt2a, Ctbs, Minpp1, Gdpgp1, Tars2, Hsd17b12, Dctn4, Eif1, Afg2a, Csgalnact2, Gnas, Derl3, Rspry1,
Blm, Atpaf1, Pvr, Nsd2, Chchd3, Pigl, Tbc1d7, Lsm1, Nat8f1, Actl6a, Mrps11, Or10aa1, Arl6, Gys1, Arfip1, Vmac, Zbtb34, Ints6, Klhdc8b, Ndufa5, Rnf4, Tulp3, Dbi, Trps1, Socs6,
Ndufs3, Slain2, Orc4, Aggf1, Sugct, Gnai2, Rbis, Trabd, Coro2b, Cyria, Zmym3, Rcor3, Calm2, Shcbp1l, Map2k5, Ppp1r10, Rps2, Ndufb10, Acly, Mdn1, Gpc2, Sephs1, Rbm12, Zdhhc4, Kbtbd4,
Crlf2, Nptn, Phgdh, Asph, Smtn, Slc9d1, Dusp14, Tex30, G6pc3, Ash1l, Ubxn2b, Tfb1m, Ube2d1, Kctd5, Vps8, Rgs9bp, Fahd2a, Phka2, Slc30a6, Slc35a3, Tufm, Creld2, Foxj3, Gpat4, Bin2,
Coro1c, Senp6, Nt5c2, Rfwd3, Hcar2, Pla2g12a, Iqch, Supv3l1, Tex10, Msh3, 2610008E11Rik, Wdr43, Stx5a, Kctd18, Cand1, Pigyl, Stk11, Snx13, Scamp2, Cdca7, Pcm1, Egf, Rap1gap, Macir, Ndor1,
Siah1b, Slc2a8, Aoah, Tnf, Nomo1, Taf9, Diaph3, Gclc, Rock1, Khdrbs3, Taf7l, Polr3d, Cdk19, Gtf2h4, Dram2, Fnbp1l, Ly6c2, Map3k7, Arpc5, Fkbp4, Kpna3, Ankrd13a, Ighmbp2, Itpa, Mtmr9,
Nek1, Zfp637, Rassf7, Adh5, Cfap119, Pdp1, Csnk2a1, Gm43720, Lrp6, Pum1, Cebpz, Actr3b, Nampt, Sash3, Wdr41, Get4, Pgam5, Khsrp, Cyp4f17, Zcchc4, Itgav, Arpc5l, Chmp2b, Osbpl5, Snx24,
Kras, Pdcd2l, Arxes2, Mcl1, Rab1a, Pitrm1, Dnajb9, Polr3h, Snrpe, Dmac2l, Ap1g1, Gcc1, Rpl9, Eif1ax, Nxf1, Pla2g5, Smurf2, Phf14, Mrpl22, Kpna2, Nol9, Anxa3, Cbll1, Zkscan8, Swsap1,
Fra10ac1, Ilkap, Rps27a, Cry2, Rps11, Basp1, Lta4h, Sgo1, Dmac2, H2az1, Rmi2, Ube2i, Ykt6, Atp2a2, Ago1, Gm28047, Tex12, Ern1, Tesk1, Ist1, Eif2b1, Znhit6, Zfp367, Mxd3, Nmral1,
Pals1, Pxn, Pole3, Coq8a, Polr1has, Rnf166, Cep120, Srfbp1, Prrg1, Gabarapl2, Gm27021, Ppp2r1a, Vti1a, Zfand3, Drosha, Fblim1, Stard3, Slc25a16, Nt5c, Zfp950, Mettl9, Ttyh2, Shb, Mylpf, Nit2,
Msi2, Nckap5l, Yeats4, Map3k14, Mfsd11, Clns1a, Atp5pd, Elp4, Mapk1ip1l, Drc8, Dalrd3, Ercc6l2, Rabgap1l, Mapda, Tfg, Fem1b, Katnbl1, Llgl2, Sos1, Letmd1, Arl4a, Rsrp1, Plaa, Kxd1, Nav2,
Cdc42, Zbed4, Gm20518, Wdfy2, Gm6020, Iscu, Pip4p1, Gtpbp1, Pcbd2, Ttc7, Lias, Nectin3, Eif4enif1, 3110001I22Rik, Tubb6, Hexd, Ap3d1, Pdcd4, Ccdc43, Ppp1r12a, Tlk1, Gemin7, Asf1b, Phykpl, Mrpl15,
Mex3c, Smoc1, Ccdc68, Ap3s2, Upf3b, Pidd1, St3gal5, Anapc7, Asb15, Nsun2, Camp, Cope, Rnf216, Krtcap2, Lipn, Ddx18, Trmu, Tmem273, Shisa8, Gramd2a, Fastkd5, Rnf113a1, Smc4, Lrrn1, Pafah1b1,
Skic8, Arih2, Srsf3, Bmi1, Actr6, Pdcd7, Cenpo, Wrn, Wwc1, Fbxl2, Riok2, Cers2, Shcbp1, Fbxl4, Cpeb3, Plxnd1, Trip13, Eef1akmt2, D930048N14Rik, Mblac2, Fam3a, Tbcc, Paqr8, Syngr1, Traf7,
Rbm34, Zfp512, Zkscan3, Aldh16a1, Pik3ap1, Akap9, Map7d1, Fes, Atp6ap2, Rpl29, Pptc7, Cdt1, Acat1, Prkci, Polr2k, Zfp362, Aars2, Helb, Sdr42e1, Scaf8, Stk16, Eprs1, Cnih4, Cmc2, Psmb4,
Naf1, C5ar2, Tusc2, Vps26c, Smarcad1, Spg7, Hif1an, Mier1, Lyrm4, Glod4, Slc33a1, Polr2d, Sptan1, Sf3a3, Fign, Ncstn, Dohh, Cep170b, Egr1, Ncln, Rgl1, Strip1, Homer2, Kdsr, Bach1,
Cd47, Blvra, Nadk2, Hnrnpll, Tenm3, Trim41, Pnpla7, Zfp84, Nsun4, Btbd8, Cfap20dc, Tyw1, Mocs3, Agps, Ripor2, Cd69, Klhdc2, Def6, Nkapd1, Zfp69, Cap1, Rnf19b, Eif3j2, Txlnb, Fam151b,
Polr3gl, Polr3f, Nt5c3b, Atrn, Zfp472, Cox6b1, Tnfsfm13, Mrps17, Mapkap1, Repin1, Ccdc88b, Tm2d1, Rnf11, Gm10306, Piezo1, Micu1, Zfyve16, Msmb, Ranbp9, Septin2, Mlxip, Chmp6, Lsm14b, Dpp8, Ndufb11,
Pus3, Pkd1, Abraxas2, Zhx2, Cd28, Txndc9, Tcp11l2, Osbpl2, Zfp329, Scamp4, Zfp106, Stat5b, Gpalpp1, Sgta, Gpatch1, Nedd1, Fuca2, Sf3b3, Septin7, E2f2, Usp12, Rpl7, Baz2a, Cep44, Rnf25,
Fnbp4, Cyp21a1, Tmem167, 6030452D12Rik, Pkn3, Pih1d1, Slc25a39, Pex5, Ncoa5, Map1s, Blmh, Tstd3, Pmvk, Tvp23b, Serpinb6a, Hsp90b1, Stk35, Jun, Alkbh6, Rnf41, Slf1, Shpk, Klrd1, Champ1, Insr,
Ddx39a, Smad2, Klhl22, Spag4, Mrps27, Gpr155, Cryzl1, Cenpn, Mpg, Pcnx4, Zfp148, Sart1, Atm, Thoc2l, Spindoc, Armc9, Ppil1, Fcho1, Ece2, Gm5475, Tpmt, Prss57, Atp1a1, Triap1, Hgh1,
Spata1, Tmem260, Fbxo7, Trappc3, Rlf, Diaph2, Degs1, Serpinb10, Plcxd2, Setd6, Zbtb40, Slc2a1, Ecd, Cfl2, Dgke, Cttnbp2nl, Glt8d1, Mrs2, Glul, Vma22, Sdhaf4, Specc1, Fkbp5, Tmem33, Asnsd1,
Dhx15, Rrs1, S100a2, Gfpt1, Kyat1, Actr2, Rsl1d1, Psen1, Map2k3, Agap3, Pard3, Hsf2bp, Eif3i, Stn1, Csf2ra, Lfng, Zfp952, Itgb1, Yy1, Dnajc24, Pbx3, Rpap1, Inip, Galnt11, Usp48,
Gm43552, Mrpl40, Pip4k2c, Spsb1, Gramd4, Ankrd33, Plekhg3, Yae1d1, Mpdu1, Zfp865, Rbm4b, Msl2, Hsph1, Pdhx, Rab3gap2, Cdc42bpb, Lmbrd2, Thbd, Arhgap23, Rfc5, Uqcc2, Commd9, Mon1b, Wdr73, Stc2,
Ebi3, Vps33a, 3110070M22Rik, Eef1g, Eif5a, Ndnf, Mapt, Galnt10, Carm1, 2310033P09Rik, Pola2, Tk1, Slc2a9, Rrp7a, Ccdc85b, Farsb, Rnf128, Atic, Ube2b, Coq5, Brf2, Arhgap29, Pim3, Zbtb41, Rnf212,
Ly9, Cct5, Camk2g, Tpgs2, Pomt1, Bop1, Dtwd1, Patz1, Akap11, Sfmbt1, Slc26a2, Pigb, Zfyve21, Fam174c, Dhrs13, Adam10, Tmem106c, Mex3b, Sec16a, Man1a, Cox5b, Sema5a, Amotl2, Dnaja1, Gadd45a,
Canx, Trappc14, Uck1, Mlst8, Abcg2, Nkap, Hoxa3, Prr3, Ppp1cb, Wdr33, Wtap, Eif3h, Vac14, Rnf130, Selp, Wdr62, Nup214, Ubn2, Sae1, Fkbp2, Sh3bgrl3, Slc25a25, Nnat, H2bc7, Mtf2,
Ppp2r2a, Cblb, Smim10l1, Marf1, Pi4ka, Impact, Fam110a, Lmbr1l, Trim44, Intu, Farsa, Ddx55, Cse1l, Fam72a, Txn2, Cdc34, Dlgap4, H2ac20, Ybx3, Isoc1, Ipo13, Rgs18, Slc30a9, Fdx1, Slc8b1
